Organism: Danio rerio
Source: Alliance of Genome Resources disease annotations
Evidence codes: IEA electronic annotation

Associated genes (1):
- ripk1l (receptor (TNFRSF)-interacting serine-threonine kinase 1, like): implicated via orthology, IEA based on RIPK1 (Hsa)

Disease: immunodeficiency 57
A primary immunodeficiency disease characterized by recurrent infections starting in the first year of life, lymphopenia, altered production of various cytokines, inflammatory polyarthritis, and chronic active inflammation of the digestive tract that has material basis in homozygous or compound heterozygous mutation in the RIPK1 gene on chromosome 6p25.2.
Identifier: DOID:0111952
Synonyms: IMD57; immune dysregulation-inflammatory bowel disease-arthritis-recurrent infections-lymphopenia syndrome; immune dysregulation-inflammatory bowel disease-arthritis-recurrent infections syndrome; immunodeficiency 57 with autoinflammation
Parent terms: is a autosomal recessive disease; is a primary immunodeficiency disease
